Gene list: Poor coordination
Species: Homo sapiens
Database: Enrichr library DisGeNET
Set type: genes associated with a disease
Resource: https://www.disgenet.org

Genes (14):
- TANGO2 (transport and golgi organization 2 homolog)
- SDCCAG8 (SHH signaling and ciliogenesis regulator SDCCAG8)
- CHD7 (chromodomain helicase DNA binding protein 7)
- ERCC4 (ERCC excision repair 4, endonuclease catalytic subunit)
- SLC25A15 (solute carrier family 25 member 15)
- MLXIPL (MLX interacting protein like)
- MKKS (MKKS centrosomal shuttling protein)
- CREBBP (CREB binding lysine acetyltransferase)
- NSD1 (nuclear receptor binding SET domain protein 1)
- BBS1 (Bardet-Biedl syndrome 1)
- BBS4 (Bardet-Biedl syndrome 4)
- ELN (elastin)
- MTR (5-methyltetrahydrofolate-homocysteine methyltransferase)
- EP300 (EP300 lysine acetyltransferase)
